Organism: Homo sapiens
Source: Enrichr library GTEx Aging Signatures 2021
Set type: genes differentially expressed between older and younger samples
Resource: https://gtexportal.org/

Up-regulated or higher (250):
PRRG3 MIR205HG DDX3Y MTND5P25 ALAS2 STEAP2-AS1 H2BC9 DGKB COL10A1 EDA2R PURPL LINC01993 CYYR1-AS1 LINC01748 PNLDC1 IL12A RPL13AP12 RPS16P4 TTC3-AS1 COLEC11 GPAA1P1 DUX4L26 SSUH2 H2AC12 OR2H2
EPHA6 LINC02388 LOC101927531 ISL1 TMEM132E CFAP97D2 H2AC8 HRC GABRD LOC100130731 HBB HILPDA DRD4 SOST LOC105378318 PDGFD SCT HSD52 FRMPD4 PROM1 F8 UGT1A6 PAMR1 HSPA1A FRZB
RPL36AP54 H3C4 RPA4 RASGRF2 HES7 LINC00924 KLF17 BMAL2-AS1 LRRC77P BMPR1AP1 APCS SNX31 SPRED3 MAB21L2 CFD PPIAP39 LVRN APOD SLC10A6 LOC642929 KDM5D CT69 HAND2-AS1 FMO6P ECRG4
ARHGAP44-AS1 NPTX2 SACK1B BNC1 C1QTNF7-AS1 MUC5AC MPPED2 CDKN2A EPHA5 H2AC7 GBP7 GLB1L3 DEPP1 MUC13 COMP GPAA1P2 PTPRZ1 GREM1 TWIST1 HADHAP1 VTA1P1 DPRX ITGA2 FAM180A SNORD14E
DOK5 SLC25A31 CP CHL1-AS2 P2RX2 IDO1 DLX5 ASPN LOC100421508 NLGN4Y RN7SL364P H1-4 SNORA23 SHOX2 G0S2 IL5 H2BC18 HBA2 HBA1 CRABP1 ATOSBP1 LHX9 LINC02398 LINC01108 RAB6C-AS1
LOC101928940 S100A3 IL11 ZBTB20-AS1 SERPINB3 RNU1-16P ROBO2 CD70 KCNK2 BHLHE22 HOXD10 CPNE7 TEX11 ASAP1-IT2 LINC00189 SRARP PLCE1-AS1 DEFA3 DUXAP8 RPSAP36 IL12A-AS1 RPS15AP30 RASGRF2-AS1 LRRC4C LINC02802
PTCHD4 HBM ADCYAP1 HBD FGF14 SUMO4 PTGIR CCL11 BMS1P22 MTHFD2P1 RBMS3-AS1 GRM7 LINC01915 H2BC5 TENM3 H2BC26 WNT16 H1-3 CCDC194 LINC00670 TMEM130 RPL13AP11 GEM NELL1 TRPA1
SNAP25-AS1 CACNA2D3-AS1 PCDH11Y HSPA1B LOC574538 SERPINB13 RAMP1 NALCN-AS1 KCNMA1-AS1 MUC16 CYP24A1 LOC101927023 GPR15 RNU4ATAC LOC101929130 TRPC4 AHSP HBQ1 LOC100506474 C14orf180 LOC101929532 LINC01300 HBG2 STAT4-AS1 AIRN
DPT LINC01474 UTY RN7SL269P FGB NTRK2 LINC00222 LINC02054 MAP3K2-DT LOC100421122 CCL16 SYT12 LOC100419679 STEAP2 SMIM9 CASR CLEC4OP TNN VWC2 ZNNT1 ANKRD62 ITGBL1 SOX14 MEG3 SERPINE1
IQSEC3 MS4A14 LOC107986115 KNOP1P2 H1-5 ANGPTL3 BPIFB2 TEX41 RN7SL405P GDNF LY6H IGFBP7-AS1 EDN2 PIP SERPINB4 PRG4 UPK1B ERN2 MTND4P23 VN1R85P ALOX15 KCNH5 PCDHA2 PRKY NALCN

Down-regulated or lower (250):
ABCA3, ESCO2, CPB2, LINC02471, RASSF10, CD1B, GOLT1A, SCTR-AS1, ARHGEF38-IT1, FREM2, PVALB, LOC645433, CHIAP2, SLC26A9, ERICH2-DT, RN7SKP51, DLGAP5, KASH5, FAM111B, CDC25C, LINC01671, CTSH, ARSL, MND1, LRRK2,
TTK, F11-AS1, SLC34A2, KLRG2, ALOX15B, PAK6-AS1, FOXN1, CCDC141, CACNA2D2, TRIM40, LOC105373373, CD1A, ADCY8, PIGR, AMBP, SYTL5, SFTPC, LINC01942, FBXO43, PBK, C4BPA, CAPN8, CFTR, PLA2G12B, KIF20A,
IRX1, LRRC8E, CCT8P1, RBBP8NL, C1orf210, SLC7A10, RAP1GAP, SFTPD, ENHO, ANKRD34B, MMP12, LOC101927377, LAD1, MTCO1P40, ROS1, CHRNA2, ARHGAP42-AS1, SHISA2, ACOXL, FOSB, MFSD2A, BMP3, NPM1P25, FXYD4, SLCO4C1,
SFTPB, RASGRF1, PAK6, SAPCD2, GUCY2D, FAM181A-AS1, REG1A, ABCC13, HKDC1, CDC20, LEMD1, REN, FAM221B, HHIP-AS1, PLA2G3, SLC22A3, CYP1A1, EPGN, AGTR2, REG1B, MSLNL, SFTPA1, GJB1, PICSAR, SNCAIP-AS3,
LINC03040, TMEM213, SCTR, SLC6A14, DEFB4A, HHIP, CENPM, AURKB, MAP3K15, ITLN2, S100A14, MTND6P4, C9orf152, MSLN, LINC01107, NCAPGP2, TEDC2, PEBP4, MIR17HG, AGBL1, PGC, FMO5, TARDBPP2, LEP, WFDC3,
TMEM105, RNF126P1, LOC105371730, FAM181A, LOC112267871, ARHGEF38, TTC39A, CD1E, MTUS1-DT, SMIM2-AS1, IRX6, FOXA2, SIK1, EHF, NCMAP, LRRC31, WFDC12, LINC00165, DEPDC1, LINC00261, PRODH, CRTAC1, COL11A1, PLPPR1, PCSK9,
ORM2, RMST, NAPSA, RGS9BP, SYT13, MTATP8P1, MYBPHL, TMEM163, NMU, HSD17B6, RPL3P13, MGC27382, PACRG-AS3, AARD, LRP2, TMEM92, SCN1A-AS1, SDR16C5, FASN, ALPP, BUB1B, FGL1, TMT1B, LRRC52, PRSS2,
MUCL3, LINC01224, XIST, TOP2A, LGI3, LINC01996, PPP1R1B, ENTPD3, SLC6A20, HMGCS2, ODAM, ZNF385B, LAMP3, PKD1P2, KLHDC7A, C8orf34-AS1, SMPDL3B, LINC01612, CHIA, XAGE2, CDKL2, PEG10, PGDP1, LOC101927972, MIRLET7A1HG,
MUC1, CBS, NR0B2, WIF1, AADAC, SPINK1, CEP55, SKA3, CALCR, CXCL17, LOC340268, FUT3, F11, WDR72, DMBT1, NPY4R, AGR2, LINC02894, KCNS1, PCLAF, SFTPA2, SFRP5, VEPH1, ZFP42, C18orf63,
GKN2, ILDR1, FOXA3, GLOD5, TFCP2L1, CSF2, ACP3, GSTA9P, LOC101929237, SLC46A2, PLA2G1B, ANKRD2, C2-AS1, RRM2, MS4A15, CCDC87, RRS1-DT, CYMP-AS1, SLC22A31, CYP2C18, TBC1D3E, PLA2G4F, SCN1A, ATP6V0A4, PSAT1

Gene set: GTEx Lung 20-29 vs 70-79
